Exon junction complex
Homo sapiens, Harmonizome dataset CORUM Protein Complexes

Link: http://mips.helmholtz-muenchen.de/genre/proj/corum/complexdetails.html?id=785
Set type: protein complex
Association: protein-protein complex associations from curated complexes
Measurement: association by literature curation

Genes (8):
DDX39B, RNPS1, EIF4A3, UPF3B, RBM8A, SRRM1, ALYREF, MAGOH
